Gene set: Blood clotting cascade
Species: Homo sapiens
Database: Harmonizome dataset WikiPathways Pathways 2024
Link: https://www.wikipathways.org/pathways/WP272.html
Set type: pathway
Association: protein-pathway associations from curated pathways
Measurement: association by literature curation

Genes (22):
- F10 (coagulation factor X)
- F11 (coagulation factor XI)
- F12 (coagulation factor XII)
- F13B (coagulation factor XIII B chain)
- F2 (coagulation factor II, thrombin)
- F3 (coagulation factor III, tissue factor)
- F5 (coagulation factor V)
- F7 (coagulation factor VII)
- F8 (coagulation factor VIII)
- F9 (coagulation factor IX)
- FGA (fibrinogen alpha chain)
- FGB (fibrinogen beta chain)
- FGG (fibrinogen gamma chain)
- KLK1 (kallikrein 1)
- KLKB1 (kallikrein B1)
- PLAT (plasminogen activator, tissue type)
- PLAU (plasminogen activator, urokinase)
- PLG (plasminogen)
- SERPINB2 (serpin family B member 2)
- SERPINE1 (serpin family E member 1)
- SERPINF2 (serpin family F member 2)
- VWF (von Willebrand factor)
